Signature: Leukemia_Janssen05_33genes
Species: Homo sapiens
Database: GeneSigDB
Description: Table 3. List of differentially expressed genes in index patient and level of differential expression a Between brackets: loge-transformed difference. b Genes hypothetically encoding proteins. c Reverse to subtraction result. d Orf  open reading frame; ND  not done; NS  nonsignificant; D  diagnosis; LCP  late chronic phase; BC  blast crisis.
Tissue: Leukemia
Study organism: Human
Platform: RT-PCR
Source paper: PMID 15815727, Table31

Genes (30):
- ADGRE1 (adhesion G protein-coupled receptor E1)
- APEX1 (apurinic/apyrimidinic endodeoxyribonuclease 1)
- CCL4 (C-C motif chemokine ligand 4)
- CD96 (CD96 molecule)
- CHI3L2 (chitinase 3 like 2)
- CXCL8 (C-X-C motif chemokine ligand 8)
- DNAJB1 (DnaJ heat shock protein family (Hsp40) member B1)
- EEF1A1 (eukaryotic translation elongation factor 1 alpha 1)
- EHBP1 (EH domain binding protein 1)
- FPR1 (formyl peptide receptor 1)
- GAS2 (growth arrest specific 2)
- HSPA8 (heat shock protein family A (Hsp70) member 8)
- IL6 (interleukin 6)
- IVNS1ABP (influenza virus NS1A binding protein)
- LARS1 (leucyl-tRNA synthetase 1)
- LYZ (lysozyme)
- MEN1 (menin 1)
- MMRN1 (multimerin 1)
- MPO (myeloperoxidase)
- NREP (neuronal regeneration related protein)
- NXF1 (nuclear RNA export factor 1)
- OSTC (oligosaccharyltransferase complex non-catalytic subunit)
- RPS6 (ribosomal protein S6)
- RSL24D1 (ribosomal L24 domain containing 1)
- S100A8 (S100 calcium binding protein A8)
- SAT1 (spermidine/spermine N1-acetyltransferase 1)
- SEPTIN11 (septin 11)
- SRFBP1 (serum response factor binding protein 1)
- SRGN (serglycin)
- YWHAZ (tyrosine 3-monooxygenase/tryptophan 5-monooxygenase activation protein zeta)
